Organism: Macaca mulatta
Source: Gene Ontology annotations
Aspect: biological process
Evidence codes: IBA biological aspect of ancestor; IEA electronic annotation

Genes annotated directly (2):
- CNTROB (centrobin, centriole duplication and spindle assembly protein): involved in, IBA; IEA
- NEK2 (NIMA related kinase 2): involved in, IEA

Further genes annotated to more specific terms (4):
- AURKA (aurora kinase A)
- NDE1 (nudE neurodevelopment protein 1)
- NDEL1 (nudE neurodevelopment protein 1 like 1)
- NUP62 (nucleoporin 62)

GO term: centrosome separation
The process in which duplicated centrosome components move away from each other. The centriole pair within each centrosome becomes part of a separate microtubule organizing center that nucleates a radial array of microtubules called an aster. The two asters move to opposite sides of the nucleus to form the two poles of the mitotic spindle.
Identifier: GO:0051299
Parent terms: is a cell cycle process; part of centrosome cycle
Child terms with annotated genes: mitotic centrosome separation (4)
